Ocellus
Homo sapiens, Enrichr library Jensen TISSUES

Set type: genes or proteins expressed in a tissue or cell type
Resource: http://tissues.jensenlab.org/

Genes (14):
- RRH (retinal pigment epithelium-derived rhodopsin homolog)
- ZNF703 (zinc finger protein 703)
- DMBX1 (diencephalon/mesencephalon homeobox 1)
- CHRD (chordin)
- RLBP1 (retinaldehyde binding protein 1)
- PITPNM1 (phosphatidylinositol transfer protein membrane associated 1)
- RHO (rhodopsin)
- QPCTL (glutaminyl-peptide cyclotransferase like)
- RNF41 (ring finger protein 41)
- SAG (S-antigen visual arrestin)
- TSLIG2 (tRNA splicing ligase complex subunit 2)
- ALPP (alkaline phosphatase, placental)
- PAX6 (paired box 6)
- RGR (retinal G protein coupled receptor)
